pharyngeal pouch
Danio rerio, ZFIN single-gene phenotypes, by affected structure or process

Outpocketings of pharyngeal endoderm that interdigitate with the neural crest derived pharyngeal arches. The pouches later fuse with the surface ectoderm to form the gill slits.

Identifier: ZFA:0001106
Synonyms: pharyngeal pouches
Parent terms: is a anatomical entity; is a multi-tissue structure; part of pharynx; part of pharyngeal arch
Child terms with annotated genes: pharyngeal pouch 1 (7); pharyngeal pouches 2-6 (6)
Aspect: zebrafish anatomy

Genes whose perturbation gives this phenotype (19):
- net1 (neuroepithelial cell transforming 1): (decreased amount) TU + MO1-net1 ZDB-PUB-170806-6
- olfm2a (olfactomedin 2a): (morphology) rw0Tg + MO2-olfm2a ZDB-PUB-071129-2
- wnt4 (wingless-type MMTV integration site family, member 4): (protein localization to plasma membrane decreased occurrence) wnt4<fh295/fh295> ZDB-PUB-130213-8; (cell migration increased speed) wnt4<fh295/fh295> ZDB-PUB-130213-8; (malformed) wnt4<fh295/fh295> ZDB-PUB-130213-8
- dmrt2b (doublesex and mab-3 related transcription factor 2b): (increased amount) TU + MO3-dmrt2b ZDB-PUB-181021-1; (decreased amount) dmrt2b<ioz21/ioz21> (TU) ZDB-PUB-181021-1
- agrn (agrin): (morphology) WT + MO1-agrn ZDB-PUB-061205-2
- wnt11 (wingless-type MMTV integration site family, member 11): (cell migration decreased speed) wnt11<fh224/fh224> ZDB-PUB-130213-8; (malformed) wnt11<fh224/fh224> ZDB-PUB-130213-8; (decreased amount) wnt11<fh224/fh224> ZDB-PUB-140822-6
- hmgcs1 (3-hydroxy-3-methylglutaryl-CoA synthase 1 (soluble)): (decreased amount) hmgcs1<vu57/vu57> ZDB-PUB-170708-5
- tbx1 (T-box transcription factor 1): (aplastic) tbx1<tu285/tu285> ZDB-PUB-001017-2; (decreased amount) tbx1<tu285/tu285> ZDB-PUB-001017-2; (decreased amount) tbx1<tm208/tm208> ZDB-PUB-001017-2; 11 more
- prdm1a (PR domain containing 1a, with ZNF domain): (disorganized) prdm1a<m805/m805>; i106Tg ZDB-PUB-090929-9
- chd7 (chromodomain helicase DNA binding protein 7): (decreased amount) AB + MO2-chd7 ZDB-PUB-180122-2
- fgf8a (fibroblast growth factor 8a): (decreased amount) fgf8a<ti282a/ti282a> ZDB-PUB-140822-6; (pharyngeal system development process quality) fgf8a<ti282a/ti282a>; el72Tg; pt6Tg ZDB-PUB-140822-6; (epithelial cell migration process quality) fgf8a<ti282a/ti282a>; el72Tg; pt6Tg ZDB-PUB-140822-6
- vgll2a (vestigial-like family member 2a): (decreased length) WT + MO2-vgll2a ZDB-PUB-110713-55; (increased width) WT + MO2-vgll2a ZDB-PUB-110713-55
- sox32 (SRY-box transcription factor 32): (absent) TU + MO2-sox32 ZDB-PUB-181021-1
- mkxa (mohawk homeobox a): (disorganized) WT + MO1-mkxa + MO4-tp53 ZDB-PUB-091221-25
- rnf2 (ring finger protein 2): (cellular quality) rnf2<ibl30/ibl30> ZDB-PUB-130927-13; (cellular quality) rnf2<ibl31/ibl31> ZDB-PUB-130927-13
- fzd8a (frizzled class receptor 8a): (malformed) WT + MO2-fzd8a ZDB-PUB-130213-8; (protein localization to plasma membrane decreased occurrence) WT + MO2-fzd8a ZDB-PUB-130213-8
- alcama (activated leukocyte cell adhesion molecule a): (adherens junction organization process quality) WT + MO1-alcama ZDB-PUB-130213-8; (apical protein localization decreased occurrence) WT + MO1-alcama ZDB-PUB-130213-8; (malformed) WT + MO1-alcama ZDB-PUB-130213-8
- tbx2a (T-box transcription factor 2a): (arrested) WT + MO4-tbx2a ZDB-PUB-131119-6
- fscn1a (fascin actin-bundling protein 1a): (neural crest cell migration process quality) ir937Tg + MO1-fscn1a + MO4-tp53 ZDB-PUB-161224-16; (decreased amount) TU + MO1-fscn1a ZDB-PUB-160823-6; (neural crest cell migration decreased occurrence) ir937Tg + MO1-fscn1a + MO4-tp53 ZDB-PUB-161224-16

Further genes annotated to more specific terms (8):
- edn1 (endothelin 1)
- fn1a (fibronectin 1a)
- foxi1 (forkhead box i1)
- fras1 (Fraser extracellular matrix complex subunit 1)
- pknox1.2 (pbx/knotted 1 homeobox 1.2)
- smad5 (SMAD family member 5)
- wls (Wnt ligand secretion mediator)
- wnt5b (wingless-type MMTV integration site family, member 5b)
